# Lipoatrophic Diabetes Mellitus

Organism: Homo sapiens
Source: DisGeNET, curated associations
Class: Disease or Syndrome

Associated genes (4):
- PPARG (peroxisome proliferator activated receptor gamma): score 0.31; ORPHANET; 1 papers
- CAV1 (caveolin 1): score 0.30; ORPHANET; 1 papers
- FOS (Fos proto-oncogene, AP-1 transcription factor subunit): score 0.30; ORPHANET; 1 papers
- CAVIN1 (caveolae associated protein 1): score 0.30; ORPHANET; 2 papers

UMLS: C0011859
